Organism: Rattus norvegicus
Source: PANTHER Pathway, Enrichment Map gene sets
Note: members projected from human orthologs

Genes (22):
Mapk14, Mapk11, Mapk12, Map2k4, Mef2c, Mknk2, Map2k3, Map2k6, Myc, Mapk8, Jun, Elk1, Eef2k, Bcl2, Stat1, Ddit3, Max, Txn1, Pla2g4a, Mapk9, Mapk13, Mknk1

Pathway: Oxidative stress response
Identifier: P00046
